Organism: Homo sapiens
Source: Harmonizome dataset GO Biological Process Annotations 2015
Set type: biological process

Genes (8):
AKT2, ANXA1, ANXA2, C2CD5, CLTRN, DOC2B, SYT1, SYT3

Gene list: positive regulation of vesicle fusion
Any process that activates or increases the frequency, rate or extent of vesicle fusion. (Gene Ontology, GO_0031340)
Link: http://amigo.geneontology.org/amigo/term/GO:0031340
